Organism: Mus musculus
Source: Enrichr library MGI Mammalian Phenotype Level 4 2024
Set type: genes associated with a phenotype
Resource: http://www.informatics.jax.org/

Genes (14):
- Pkd1 (polycystin 1, transient receptor potential channel interacting)
- Klhl6 (kelch-like 6)
- Gcgr (glucagon receptor)
- Strip2 (striatin interacting protein 2)
- Uox (urate oxidase)
- Trim37 (tripartite motif-containing 37)
- Stk26 (serine/threonine kinase 26)
- Ctrb1 (chymotrypsinogen B1)
- Calhm2 (calcium homeostasis modulator family member 2)
- Fblim1 (filamin binding LIM protein 1)
- Sirt1 (sirtuin 1)
- Ppt2 (palmitoyl-protein thioesterase 2)
- Serpinf1 (serine (or cysteine) peptidase inhibitor, clade F, member 1)
- Camk1d (calcium/calmodulin-dependent protein kinase ID)

Gene list: Enlarged Pancreas MP:0003450
